# STK36 (serine/threonine kinase 36)

Organism: Homo sapiens
Source: KEA3, PhosphoNetworks.rawKSI library
Content: substrates found on protein microarrays (PhosphoNetworks)

Substrates (49):
- ZNF503 (zinc finger protein 503)
- TOX (thymocyte selection associated high mobility group box)
- EIF4A2 (eukaryotic translation initiation factor 4A2)
- MAPK7 (mitogen-activated protein kinase 7)
- SARS1 (seryl-tRNA synthetase 1)
- MAGEB6 (MAGE family member B6)
- RBM17 (RNA binding motif protein 17)
- EIF4B (eukaryotic translation initiation factor 4B)
- ZNF221 (zinc finger protein 221)
- HLCS (holocarboxylase synthetase)
- PINX1 (PIN2 (TERF1) interacting telomerase inhibitor 1)
- RSBN1 (round spermatid basic protein 1)
- NEUROD1 (neuronal differentiation 1)
- CSRP3 (cysteine and glycine rich protein 3)
- NDUFB4 (NADH:ubiquinone oxidoreductase subunit B4)
- MYRF (myelin regulatory factor)
- ZHX1 (zinc fingers and homeoboxes 1)
- MAPK12 (mitogen-activated protein kinase 12)
- MLX (MAX dimerization protein MLX)
- FOXP4 (forkhead box P4)
- WDR45B (WD repeat domain 45B)
- AIRE (autoimmune regulator)
- KHDRBS2 (KH RNA binding domain containing, signal transduction associated 2)
- SSBP3 (single stranded DNA binding protein 3)
- PAGE4 (PAGE family member 4)
- PPIE (peptidylprolyl isomerase E)
- PHKG2 (phosphorylase kinase catalytic subunit gamma 2)
- NFATC4 (nuclear factor of activated T cells 4)
- FGR (FGR proto-oncogene, Src family tyrosine kinase)
- ZSCAN20 (zinc finger and SCAN domain containing 20)
- SOX10 (SRY-box transcription factor 10)
- HMGN3 (high mobility group nucleosomal binding domain 3)
- ATG4B (autophagy related 4B cysteine peptidase)
- UBXN1 (UBX domain protein 1)
- CD99L2 (CD99 molecule like 2)
- ZDHHC11 (zDHHC palmitoyltransferase 11)
- ZNF485 (zinc finger protein 485)
- EIF2AK2 (eukaryotic translation initiation factor 2 alpha kinase 2)
- LIG1 (DNA ligase 1)
- PRDM1 (PR/SET domain 1)
- TBC1D10B (TBC1 domain family member 10B)
- ECHS1 (enoyl-CoA hydratase, short chain 1)
- TMIGD2 (transmembrane and immunoglobulin domain containing 2)
- MCM8 (minichromosome maintenance 8 homologous recombination repair factor)
- EXOSC7 (exosome component 7)
- EZH1 (enhancer of zeste 1 polycomb repressive complex 2 subunit)
- CRY1 (cryptochrome circadian regulator 1)
- UHMK1 (U2AF homology motif kinase 1)
- MAGEA12 (MAGE family member A12)
